Ehlers-Danlos syndrome spondylodysplastic type 2
Xenopus tropicalis, Alliance of Genome Resources disease annotations

An Ehlers-Danlos syndrome that is characterized by aged appearance, developmental delay, short stature, craniofacial disproportion, generalized osteopenia, defective wound healing, hypermobile joints, hypotonic muscles, and loose but elastic skin and has material basis in compound heterozygous mutation in the B3GALT6 gene.

Identifier: DOID:0050802
Synonyms: EDSP2; EDSSPD2; Ehlers-Danlos syndrome, progeroid type, 2
Parent terms: is a autosomal recessive disease; is a Ehlers-Danlos syndrome
Evidence codes: IEA electronic annotation

Associated genes (1):
- b3galt6 (Beta-1,3-galactosyltransferase 6): implicated via orthology, IEA based on B3GALT6 (Hsa)
